Fam53c
Mus musculus, miEAA, miRTarBase mature

microRNAs (8):
- mmu-miR-329-3p
- mmu-miR-342-3p
- mmu-miR-362-3p
- mmu-miR-377-3p
- mmu-miR-466i-3p
- mmu-miR-466q
- mmu-miR-7b-5p
- mmu-miR-9-5p
